Organism: Caenorhabditis elegans
Source: WormBase phenotype annotations

Genes whose perturbation gives this phenotype (9):
- amph-1 (Amphiphysin): (allele) WBPaper00035466
- bris-1 (SEC7 domain-containing protein): (RNAi) WBPaper00053879
- chat-1 (CDC50 family protein chat-1): (allele) WBPaper00037899
- ehbp-1 (EH domain-binding protein 1): (RNAi) WBPaper00036404
- rab-35 (Ras-related protein Rab-35): (allele) WBPaper00031614
- rme-1 (Dynamin-type G domain-containing protein): (allele) WBPaper00035466
- rme-4 (UDENN domain-containing protein): (allele) WBPaper00031614
- sacm-1L (Phosphatidylinositol-3-phosphatase SAC1): (RNAi) WBPaper00053879
- tat-1 (Phospholipid-transporting ATPase tat-1): (allele) WBPaper00037899

Phenotype: endocytic recycling defective
Variations in the directed movement of membrane-bounded vesicles from recycling endosomes back to the plasma membrane where they are recycled for further rounds of transport, compared to control.
Identifier: WBPhenotype:0001860
Parent terms: is a endocytic transport defect
